Curated Gene Ontology annotations of one organism
Evidence codes: EXP inferred from experiment; IEP expression pattern; ISS sequence or structural similarity

2-oxoglutarate-dependent dioxygenase activity (molecular function, GO:0016706)
- ectD (Ectoine dioxygenase): enables, ISS

ACP-dependent peptidyl-lysine N6-palmitoyltransferase activity (molecular function, GO:0140771)
- cyaC (Protein-lysine palmitoyltransferase CyaC): enables, ISS

DNA-binding transcription activator activity (molecular function, GO:0001216)
- fur (Ferric uptake regulation protein): enables, IEP PMID:9079904

L-tryptophan 2,3-dioxygenase activity (molecular function, GO:0004833)
- kynA (Tryptophan 2,3-dioxygenase): enables, ISS

O-palmitoyltransferase activity (molecular function, GO:0016416)
- pagP (Lipid A acyltransferase PagP): enables, ISS

glycerol kinase activity (molecular function, GO:0004370)
- glpK (Glycerol kinase): enables, ISS

heme binding (molecular function, GO:0020037)
- kynA: enables, ISS

iron ion binding (molecular function, GO:0005506)
- ectD: enables, ISS

protein homodimerization activity (molecular function, GO:0042803)
- hemF (Oxygen-dependent coproporphyrinogen-III oxidase): enables, ISS

transaldolase activity (molecular function, GO:0004801)
- tal (Transaldolase): enables, ISS

transcription cis-regulatory region binding (molecular function, GO:0000976)
- fur: enables, IEP PMID:9079904

L-tryptophan catabolic process (biological process, GO:0006569)
- kynA: involved in, ISS

ectoine catabolic process (biological process, GO:0042400)
- ectD: involved in, ISS

glycerol metabolic process (biological process, GO:0006071)
- glpK: involved in, ISS

lipid A biosynthetic process (biological process, GO:0009245)
- pagP: involved in, ISS

positive regulation of DNA-templated transcription (biological process, GO:0045893)
- fur: involved in, EXP PMID:9079904; involved in, IEP PMID:9079904

cytoplasm (cellular component, GO:0005737)
- cyaC: located in, ISS

protein-DNA complex (cellular component, GO:0032993)
- fur: part of, IEP PMID:9079904

Organism: Bordetella parapertussis 12822
